Organism: Homo sapiens
Source: Enrichr library Azimuth 2023
Set type: marker genes of a cell type
Resource: https://azimuth.hubmapconsortium.org/

Genes (9):
- CELF2 (CUGBP Elav-like family member 2)
- CHST11 (carbohydrate sulfotransferase 11)
- FMN1 (formin 1)
- FOXN3 (forkhead box N3)
- HDAC9 (histone deacetylase 9)
- LDLRAD4 (low density lipoprotein receptor class A domain containing 4)
- PRKCB (protein kinase C beta)
- RBPJ (recombination signal binding protein for immunoglobulin kappa J region)
- RUNX1 (RUNX family transcription factor 1)

Gene list: Kidney-L2-Cycling Mononuclear Phagocyte
